Organism: Homo sapiens
Source: Harmonizome dataset Klijn et al., Nat. Biotechnol., 2015 Cell Line Gene Expression Profiles
Set type: cell line
Association: gene-cell line associations by differential expression of gene across cell lines
Measurement: gene expression by RNA-seq

High expression (1079):
KCTD21-AS1, ALG8, USP35, KCTD21, INTS4, NDUFC2-KCTD14, BORCS7, CATSPERQ, NDUFC2, NARS2, WBP1L, CHUK, GPAT3, DGAT1, LOC654342, MAPK3, KDELR1, SLC2A1, LCOR, CLNS1A, TM9SF3, CMPK1, SLK, ELOVL1, SULT2B1,
WDR45B, CCDC90B, HPS6, AAMDC, AQP11, NAPRT, SULT1A3, VSIG10L, SLC39A4, GAB2, MT-TL1, STN1, PLEKHA1, MISFA, DUSP18, MTFR1, GGH, LYPLA1, GRTP1, SLX1A-SULT1A3, ATE1, SLC2A1-DT, RSF1, SFR1, SLC52A2,
PTBP3, TMEM68, PFN4, RNF2, LYRM1, CDS1, EFNB2, C10orf88, ACSL5, BLOC1S4, B3GALT4, SELENOI, POLD4, PYCR1, LOC100507217, DCUN1D3, DGCR2, RAB14, LRRC57, POR, DAD1, LDHC, UQCRBP1, MROH1, SPTY2D1,
TMEM126A, APOO, ATP6V1H, CAB39L, YTHDF3, LMO7, SNTB1, ABRAXAS2, SLC25A1, RAB2A, STK24, KIAA0232, SRXN1, MIF4GD, C22orf39, UBE2V2, TMEM219, RAB1A, SEC23IP, RALB, ADGRF3, CATSPERH, CIMAP2, BLOC1S2, EIF3IP1,
GCLC, CLVS1, ANAPC13, SLC16A4, ZDHHC18, STPG4, MAFG-AS1, ANKRD42, SFXN3, ARSD, RTL10, RNPEPL1, EEF1AKMT2, TMEM106B, TM9SF2, LOC100507291, TCN2, CRKL, TMEM53, PPCS, PEX26, TMEM120A, TMEM267, ZNF283, NOTUM,
MT-CO2, TMED6, GPAA1, SNAP29, CCDC186, SPPL2A, DGCR6, NAXD, ENOPH1, HPD, AP1AR, PPP2R2D, SLC45A4, COPB2, AMN1, CA13, ELMO3, LIN54, PPP1CB, SLC67A1, HDAC4, SERINC2, PAQR5, PTGR2, MRPL43,
VCPIP1, RAB10, PIK3CB, DSTNP2, PHLDB3, VPS28, RNF141, EGLN1, SLC39A11, SLC1A5, MRPS18B, GFUS, BCL2L13, SPPL3, CHRAC1, SLC35D2, ARL5B, F11R, MRPL40, NUP54, TSKU, ARMC1, CRYBG2, PSMD10, ZDHHC9,
MAFG, LOC728613, PSEN1, SUMO2, RPL13P5, NBDY, LZIC, DDIAS, UBE2W, DCAF13P3, VDAC2, DGCR11, VRK2, G3BP2, KRTCAP3, TMEM179B, SMNDC1, TMEM38B, ABLIM1, TMEM9B, CIB2, LRIF1, DGCR6L, SDCBP2, YWHAZ,
RICTOR, TMEM182, AGO2, THAP7, CAB39, EPS8, PICALM, LOC100507316, CIDEC, PRRG2, SERPINB1, SQLE, TMEM87A, IQANK1, HTATIP2, MT-TR, CTBS, LOC100131262, TRAPPC9, UGDH, ARF3, PPP1R11, C22orf15, ATP6V1E1, DTD2,
CDK16, CMTM4, DERL1, CNBP, ERG28, BICDL3P, ARHGAP12, DDTL, DDT, UFD1, CEP20, SLC2A8, HEBP2, GMFB, JPX, MAPK1, LAT, TAF5, EPB41L4B, SCAMP2, MIR1307, TWF1, TMBIM1, RB1CC1, AP1B1,
HDAC8, VAMP7, STX12, NSMCE3, SP6, CATSPER2P1, LOC642236, KATNBL1, DAP, MIGA1, TMCO4, WDR38, FAAHP1, LOC643770, ZNRF3, TLDC2, ANXA9, MRPS10, H3-5, PIGA, ZDHHC4, LOC100130987, DAZAP2, CDHR5, AK1,
PGM2L1, NHLRC2, KLHL28, HDHD3, SYTL3, WDR11, C1QTNF12, IDI2-AS1, BCL2L15, PRCP, SGPL1, CCNI, PI4K2A, SCD, NDFIP2, DHX32, STX17-AS1, GOLPH3, CLPX, CSNK2A1, TMX2, TMEM117, STEAP2, TMEM65, CLDN12,
SLC30A1, EPS8L1, TRAM2-AS1, ZRANB1, KCMF1, MAPK6, LLGL2, MSLN, UCHL3, C6orf136, NACA4P, MIR3618, TMEM126B, LOC730257, MIR4775, TALDO1, ACOT11, ANXA2P2, SVIP, SYAP1, UQCR10, GGACT, LOC100287896, FAM204A, ATP5MK,
RHOF, MOB3C, AMT, PEX12, LINC00324, NUDT15, MPZL3, THAP6, LGALSL, LOC648987, SPTLC1, AGBL5, PUDP, MAP3K2, CNIH1, QNG1, BLVRB, DERA, UBAC2, SCOC, MRPL3, RIT1, SHARPIN, SORBS1, NSMCE1,
KCNQ1, ABHD4, MAGIX, ASPH, NAIF1, NECAP1, EXOC6, IDH1-AS1, SOCS6, LACTB2, AACS, TMEM120B, CDC42, FAM151A, HACD3, COPG1, SNAPC5, SYNGR2, LOC399815, VPS52, FKBP1A-SDCBP2, CDHR2, LOC100506282, PWWP2B, LAMP1,
GNG4, PCBD1, MT-TW, PCYT2, CAPG, TADA2B, PERP, EIF3H, YIPF1, UBALD2, COPZ1, GNG5, SLC27A4, KCNMB4, ABHD13, GCOM1, GPRC5A, PACSIN3, SACK1E, GHITM, KCTD14, MSMO1, STK4-DT, STYK1, SH3GLB1,
GMDS-DT, SAMD8, KPNA3, MKLN1-AS, SERTAD1, SDAD1, R3HDM4, TCF7L2, PRRG4, LDLRAD1, KDM1B, NRAS, IDI1, PGAP6, SEPTIN5, CUTC, PIR-FIGF, RNY5, AZIN1, EXOC1, SLA2, CAPN12, ARL4D, LOC81691, TSPAN18,
SPOPL, LOC286190, SRP68, NOS3, ZDHHC6, ADCK5, PRPSAP1, PPP2R5C, NEBL, CACUL1, CLYBL, AGO1, UBE2H, COX18, GOT1, CDCP2, SLC67A1-AS, FBXL3, SMAGP, LINC00467, DCLRE1A, PIR, ACP1, GCAT, NAA30,
PFKFB2, DOCK9, ARHGAP5, RELL1, TSLIG1, SFN, ATP5F1EP2, EIF4A3, AP1G1, CPEB2, CCDC117, KATNBL1P6, SFXN4, ZDHHC20, DCK, HCG25, ARL6IP1, DHRS12, TMC4, TMT1B, TGIF2-RAB5IF, NOSTRIN, ACOT13, SRP72, SEC61A1,
DIP2B, BMS1P20, TTC9, KIAA1671, HPCA, EMC10, TRAM1, MOB1B, NSDHL, ANKAR, LRP11, LHPP, FTL, MED4, CLN5, ADD3, SERTAD2, PCCB, RNF39, OPLAH, TTYH1, ALDH18A1, LOC727896, FUNDC1, EPB41L5,
MMGT1, SCP2, LMBRD2, GULP1, PLXND1, RNR2, PPARA, HSPA2, UBE2D1, PAFAH2, SERPINB9, MECR, LINC00963, AGPAT3, TMEM191A, ARMC7, SHTN1, NCKAP1, AIDA, ISY1-RAB43, ICMT-DT, VTI1A, DCXR, IDH1, DPH6,
MMS19, S100A11, MZT1, C1orf122, TRIQK, CARD14, MIR4461, PSMB1, PGD, CETN2, TRIP4, HSF1, GSTO2, COX15, SQOR, MT-TK, PDE8A, FANCC, PRXL2C, NDUFB8, STK40, TMEM208, MOSPD1, SLC20A2, GTF2H5,
ZBTB42, ZNF148, EFR3A, GDPD3, TSG101, PMM2, PITHD1, F2RL1, MAPK13, SLC35F5, TBC1D22B, LRRC69, LAMA2, NDRG1, BTBD8, FES, SDC4, DNAJB4, IDI2, OIP5, RPN1, SCARB2, TPMT, PARD3B, VPS37B,
FAM87B, DPY19L1, CCNYL1, SIRT7, NIPAL2, BORCS7-ASMT, ITPRID2, SEPT5-GP1BB, RAB5IF, LYPLA2, RHBDL2, MAL2, CTNNAL1, RNF5P1, ZNF592, COPS5, GLCE, HIKESHI, GUCD1, MT-TS1, ETFB, CANT1, SUGT1, LITATS1, USP6NL,
GBF1, ZNF706, MT-TD, CD58, LOH12CR2, RCAN3, ARHGAP5-AS1, LNX2, ADI1, ZNF252P-AS1, ISY1, HYKK, CHEK2, C9orf40, ATPSCKMT, UTP23, TMEM41B, COG6, DNM3, TTC28-AS1, IL13RA1, HMGCL, ACOX1, SMIM12, USP9X,
QTMAN, VAMP3, MIR4315-1, TMEM54, GNAI3, ACTR1A, ADIPOR1, GPBP1L1, ACSS2, TMEM86A, SLC39A5, GDE1, VIL1, TMEM135, TMED2, CERS6, TMEM14B, SCYL2, C8orf76, CHP1, UBA6-DT, EZR, TMEM116, HGD, SNX4,
ZCRB1, ZSCAN12P1, ANKEF1, ARL1, RHBDD1, CHMP4A, SPRYD3, RDH10, VPS26A, RAB6A, CTPS2, GOLM2, MSRB2, PRKCH, DGCR8, GDPGP1, ATF1, S100A14, ABHD16A, ARHGEF4, TUBGCP2, TMEM253, SPRYD7, MORC3, ITGB5,
YME1L1, PJA1, USP18, AGAP1, SLC25A39, ZHX1-C8orf76, GNB1L, KALRN, HSD17B1, SMIM20, LSM12, LOC100506985, RDH5, RNF19B, MANSC1, ABHD17C, MIR4761, ANAPC11, GPR35, PES1, NRSN2-AS1, CXorf38, LPAR5, LRCH1, MIR2110,
FAM8A1, PCGF6, TSPAN14, XIAP, HAUS2, PRKCZ, GORASP2, LOC100506922, MRPL15, ABRAXAS1, RAD21, SFXN2, MCMDC2, SACK1H, RIMOC1, FBXO28, CTSV, ROCK2, ABCC6, LOC646626, ABCG2, TMEM230, C17orf58, VPS36, INTS6,
TMEM181, LOC341056, EBAG9, MBOAT2, TMEM62, LINC00674, DNAJC3, CBR3-AS1, PUF60, GCLM, DOLK, MED8, ATP5PD, MYO15B, PEX7, SAT1, UEVLD, ETV4, FNBP1L, MAF1, EGLN3, RAD51L3-RFFL, NKD1, CRABP2, TRAPPC2B,
SLC71A3P, MRPL45P2, GJA9, DSCC1, GPD2, SNORD103B, SLC2A12, NDUFB9, GLRX3, XKR8, VWA7, TMEM144, ZNF34, LOC100335030, CNTD1, LINC01465, PSMA1, SGMS2, GRIN2D, RAB21, ANKH, TBX10, CLDN4, MED13, ARHGEF3,
DUSP5, YIPF6, PAIP1, PPP1R27, H2BC4, ZNF468, GOLT1B, KLF3, ABITRAM, BCCIP, LOC100289098, PLK3, MAP4K2, CPPED1, FNDC3A, PRDX1, TMEM143, H3-3B, LRRC28, LOC100130746, PNKP, NCOA2, ARAP2, BLOC1S1-RDH5, RTKN,
SPIDR, TSPAN13, GSTP1, ARPP19, TMCC1, TXNRD1, ZBTB6, ADSS1, JUP, RFFL, GPX2, RHCE, H1-2, BACH1, EHD4, TEN1, ZNF487, FRRS1, ENTPD5, PITPNC1, UNC50, HSPA1L, ZNF880, TVP23B, HAPSTR1,
TMEM35B, TRIM13, TKTL1, CCDC87, POTEF, DHRS7, OSGIN2, AKR1C3, CSNK2A3, TRUB1, ORMDL2, COMT, PNKD, RASSF3, NMRK1, SRP9, RAD23B, FRK, TOP6BL, GARIN5A, FOS, GPSM2, PRR13, FZD5, BAIAP2,
DRC1, TIGD5, CHCHD5, SLAIN2, ATAD1, ZBTB34, VPS4B, CHST15, LRRC42, ATG9B, SLC33A2, C8orf44-SGK3, LOC100131373, IL10RB, THAP7-AS1, MIER3, NXT2, TMEM14C, TMOD3, MGST3, SLC71A1, SDCBP, LRP10, STXBP3, ATL2,
TCEA1, C8orf33, RLF, LOC100507507, ACER3, SPRING1, C11orf16, GET1, PCMTD1, TXNRD2, ZNF697, PLEKHB2, ABCC2, SRP54, FZD7, S100A16, GALK1, OARD1, ZNF703, LRRC46, KCNRG, SCRN2, TACC2, FANCF, GRB2,
RNF139, HIBADH, GLIPR1L1, MIR4707, MPP7, ADD3-AS1, TMED10P1, FGGY, LYPD3, TMEM70, ZNF593, RAB33B, TMEM51, WASF2, HYAL1, LEMD3, URB1-DT, FOXO1, AARSD1, EFCAB14-AS1, WASHC5, TRIM6, ZCCHC4, TMEM33, BTRC,
EFCAB13, ZNF518A, TTLL13, GFPT1, MRPL53, STRN3, KTN1-AS1, RTN4R, GTF3A, LOC100507002, C2orf76, TRIB1, SLC39A8, CYP27A1, PRKAA1, UBA6, H4C8, SLC44A4, UPK2, ADAP1, ATP6V0D1, HIF1AN, SNX16, LOC100506476, VASP,
STRA13, BLOC1S1, H2BC15, MYO1E, C2orf68, STEAP1, DENND10, ECHS1, HECA, SMIM5, CELA2B, CEACAM19, MRPL13, MAPK1IP1L, RAB7A, TTC39A, DENND2C, SPSB1, MTRNR2L1, SGK3, PPP1CA, ZNHIT2, SERTAD3, GGT1, CPNE3,
ALDH4A1, USO1, CLPTM1, METTL9, NQO1, GNG10, PPP6R3, BROX, LOC100131347, DYNLT4, FGD4, HMGCS1, PGM2, PEX2, LOC100128077, LOC100132215, LIG4, ADAM17, CNOT6L, SOWAHC, TBL1X, ALDH5A1, TMC7, LINC00630, FAM120AOS,
ATG16L1, TAF2, KIAA0319, CPEB4, RAD9A, PKIB, ZP3, C1GALT1, HIPK3, LINC01588, ARG2, MIR4720, SLC44A1, EHBP1, RAB30, PTCHD3P1, IST1, KARS1, KRT10, LBX2-AS1, ZNF503, YPEL5, DYDC2, GMPPA, TTC32,
NADK, ZNF114, ZNF800, CCNJ, AXIN2, OTUD6B-AS1, EPHX1, LOC100506207, DIS3, SMPDL3B, ALDH2, CYP51A1, RNF43, SMIM14, SYT7, GLG1, SNORD89, USP40, AURKAP1, LINC00910, ZFPL1, SLC12A7, CD99, TRIB3, SEC31A,
PTGR1, ICMT, SLC41A2, TMEM50A, TMEM170A, RPL13AP20, MRPS18A, NGRN, FHIP2A, LGMN, CMBL, SEMA4G, GNA13, PCID2, MAGI3, MIR3615, YARS1, LINC00673, MAN1A1, CMTM8, ZDHHC12, HDDC3, CSNK1G1, MTMR12, CHKB-DT,
TDP2, TMBIM6, MIR1244-2, ANXA2

Low expression (517):
KLC1, MIR3940, WSB1, KHSRP, CHD1, SUPT6H, TIA1, REXO4, HNRNPH1, EHMT1, PNISR, RSRC2, TSC1, UBAP2L, UBP1, TCOF1, SREK1, PPWD1, DPH7, MSANTD2, NKTR, MTMR4, KHDC4, RBM25, SLC4A7,
SYCE2, SPAG8, YEATS2, PILRA, EIF2B5, LUC7L, TNPO2, DDX24, PHF12, KCNAB3, RNF168, SRRM2, HMGXB3, LUC7L3, PROSER3, C2orf92, CHSY1, ANKHD1-EIF4EBP3, VPS8, ANKS3, NPIPB3, CCNL1, EPS15L1, GHRLOS, SUGP2,
DDX31, KSR1, TTF1, ANKHD1, BANP, CEP250, NISCH, PRRC2B, ZNF346, TBC1D9B, MLLT1, ZC3H18, GOLGB1, ZSWIM1, THOC1, CCDC14, CEP295, ZNF276, AKAP8L, YJU2B, SCUBE3, DNAAF1, EPB41L4A, CEP89, CPT1B,
FAM227A, GPATCH1, BRD8, ACIN1, RMP64, AKAP9, SIRAL2, ATP6V1G2, LOC202181, AKAP8, TAF1C, RBM39, CRTC1, TREX2, SURF6, LARP1, RBM6, ALKBH6, SPATA25, VHL, WDR53, PRPF38B, ANKRD11, CEP164, CHAF1A,
HDGFL2, ZFP90, CCDC66, RBBP6, ANAPC2, PKD1, FZD2, SMC4, PCNT, FAM193B, LOC284009, PRRC2C, TEKTIP1, KMT2A, QTRT1, AGER, PHAX, PILRB, RN7SL1, SNORA6, C19orf44, ATP13A1, MAU2, EML5, NSRP1,
STAG3L3, SPICE1, SIN3B, EIF4A2, SETD2, IVD, ZNF500, LRCH3, ADAMTS13, SLTM, TYK2, FAM13B, PKD1P1, FNBP4, SNORA70, KIAA0753, TSC2, ELMOD3, CASP8AP2, CEP83, MKI67, GNG3, MTHFSD, GLIPR2, SLFNL1,
DCAF8, SNHG3, ILF3, AFG3L1P, MRPS2, ZC3H14, SMG6, RNF166, RASSF1, RPL15, TECTA, SAFB2, SDF2, NRDE2, SNHG7, ZMYND19, TCERG1, EXOSC2, NUP214, CENPE, FANCA, FSIP1, CREBBP, TSSK6, ZSWIM9,
DVL3, BACE1-AS, SUZ12P1, NPIPB11, VWA5B2, ELP6, PPAN, BDP1, BRPF1, GABBR1, TPR, GLT8D1, PARD6G-AS1, SNAPC4, COLQ, TRPV1, NRGN, TADA2A, MBTPS1, UPF1, CFP, KMT2B, RNF214, CNTROB, MIA3,
AMH, TEX22, L3MBTL2, GORAB, TRIM44, GIGYF1, SUGP1, UIMC1, STAC3, DDA1, GOLGA4, POGLUT1, ZDHHC17, BAZ1B, DYNC2I1, RANGAP1, MAPK8IP3, DBIL5P, CLINT1, TRAPPC4, PHIP, LOC100506472, ABCC5, COPS7B, ASIC3,
PSPN, SNORD14C, WDR5, ING4, GTF3C6, INPP5E, SPAG5, DELE1, CHD6, MYO9B, PHKG1, UCK1, CHERP, NPIPB5, TAMM41, NSD3, SLC4A9, ANO8, CENPF, BRD3, ZNF197, MED9, QTRT2, PPP1R12A, PIP5K1C,
PCYOX1L, MGRN1, AGAP6, PLCG1, FAM53C, SAP25, CLCN7, EIF4G1, SNHG9, METTL3, ABCF3, WASF1, TMEM145, GEMIN5, LINC01000, NEURL4, CORO6, UPF3B, MSTO2P, SNHG10, YJEFN3, FKBP11, POLQ, UHRF2, LOC284837,
NPPA, GFOD1, RBM3, STX16-NPEPL1, TARDBP, REV3L, LHX4-AS1, TRAF2, GRIPAP1, LOC642846, KRI1, NUP107, AK4, SPG7, CRAMP1, RANBP3, RSKR, MIR590, LINC00652, TOP3A, GOLIM4, TFAP4, IFT80, LOC100507373, SNORA10,
ANKRD13B, FNDC8, ARMC6, CROCCP3, TTC1, PHF3, PPP1R12C, MIR1254-1, USF2, KRCC1, PMS2P3, POLDIP3, EHMT2, PIANP, GFM1, SETD1A, FAM32A, PIGZ, NAP1L1, STX16, LDLRAD3, DOCK3, LOC100129534, SS18, ZGLP1,
CPOX, RPL23AP64, HCFC1R1, DCTN3, BRD4, SNORD139, TMEM131L, RASGRF2, TTC19, TBCB, GMPR, APBA3, TTLL3, CACNA1A, SNRNP70, RNF145, MCTP1, ARGLU1, CNTLN, TAF6L, ADAM11, ZC3H4, ATR, MDH1B, HEXA,
DND1, SFI1, RABEP1, EID2B, LMAN2L, TBCEL, KIF15, FJX1, NFX1, QSOX2, ERAL1, CAPRIN2, SPDL1, SAP130, SORBS3, SNORD20, TMEM44, ROBO3, DLG1, CRBN, LINC01347, BOD1L1, ZNF202, SKA2, FER1L5,
XPC, SCARNA13, IKBKB, FAM216A, MED12L, PKD2, PLXNC1, TAF7, HINFP, GPAT4, BRD3OS, CACTIN, LOC100652925, D2HGDH, KIAA1614, MIR3656, PDCD5, SAFB, CIAO3, ST3GAL3, TLN1, TEDC2, BSN, SNRPGP15, REXO1,
EIF4G3, LIME1, HNRNPAB, AP3M2, BUD13, MTR, MAP4, UBALD1, WIZ, PDXDC2P, DGLUCY, WDR90, WDR5B, PNN, TRIM41, NREP, SNORD119, CABLES2, LRRC37A4P, PDE6G, SNORD96A, GPATCH4, CEP152, LRRK1, IGFALS,
NARF-IT1, ANKLE1, PTPN23, ANKRD28, GATD1, MIR4722, LOC100506544, TMPRSS9, CTSK, TMEM43, SMG8, SLC25A36, STARD9, YAE1, LYSMD2, TSNAXIP1, PTCH2, LY6G5B, ANKRD12, ZC3H13, GNL3L, TNK2-AS1, ZNF621, GSDMB, FUS,
FXR1, GTPBP3, DDX17, RILPL2, TRIR, TBC1D24, SLC4A8, CACTIN-AS1, LOC100130428, FUBP3, PIN1, PRPF39, TRMT10B, KDM3B, SPEN, C19orf38, SNORD19B, NHP2, RAB24, ABL1, EBF4, CIRBP, RABGGTB, LYG2, KCNH3,
COLGALT1, NLRC3, CLDN15, LOC100134822, MARCHF3, SNORD88B, ZNF594, MIR93, GFM2, CD83, NFRKB, GP1BA, GMPS, NPM1, NLK, CALR, ZNF317, ATP11C, RPUSD4, C1orf54, RPL36, TXNDC15, SSH2, PROCA1, GON4L,
LINC00342, NEK8, GET3, HOMER2, DNMT1, FLYWCH1, SRRT, DNAJC2, COIL, TUBGCP6, PPP1R3F, MIR647, SPC24, SLCO3A1, LRTM3, NACC1, MYBBP1A

Set: NCI-H1435
Non-small cell lung cancer cell line. (BRENDA Tissue and Enzyme Source Ontology, BTO_0003004)
